Organism: Canis lupus familiaris
Source: miRDB v6.0
Method: targets predicted by MirTarget, scored from 50 to 100; a score above 80 is most likely real

Predicted targets, score 80 to 90 (43):
- KCNJ16 (potassium inwardly rectifying channel subfamily J member 16)
- ADCY6 (adenylate cyclase 6)
- IL17RD (interleukin 17 receptor D)
- AKT3 (AKT serine/threonine kinase 3)
- STK4 (serine/threonine kinase 4)
- RPS6KC1 (ribosomal protein S6 kinase C1)
- ESR1 (estrogen receptor 1)
- C11H5orf24 (chromosome 11 C5orf24 homolog)
- GRM5 (glutamate metabotropic receptor 5)
- MSL2 (MSL complex subunit 2)
- CXCR2 (C-X-C motif chemokine receptor 2)
- RGS2 (regulator of G protein signaling 2)
- TP53INP1 (tumor protein p53 inducible nuclear protein 1)
- WDR55 (WD repeat domain 55)
- EMILIN3 (elastin microfibril interfacer 3)
- KAT7 (lysine acetyltransferase 7)
- PRPF38A (pre-mRNA processing factor 38A)
- PLCXD3 (phosphatidylinositol specific phospholipase C X domain containing 3)
- ZCCHC14 (zinc finger CCHC-type containing 14)
- NAA20 (N-alpha-acetyltransferase 20, NatB catalytic subunit)
- DDIT4 (DNA damage inducible transcript 4)
- CLIC4 (chloride intracellular channel 4)
- CHD9 (chromodomain helicase DNA binding protein 9)
- CFAP161 (cilia and flagella associated protein 161)
- YARS1 (tyrosyl-tRNA synthetase 1)
- ELOVL6 (ELOVL fatty acid elongase 6)
- TRUB1 (TruB pseudouridine synthase family member 1)
- FBXL19 (F-box and leucine rich repeat protein 19)
- RFXANK (regulatory factor X associated ankyrin containing protein)
- WRNIP1 (WRN helicase interacting protein 1)
- NUDT4 (nudix hydrolase 4)
- GPR26 (G protein-coupled receptor 26)
- ITGA6 (integrin subunit alpha 6)
- WDR82 (WD repeat domain 82)
- BRWD3 (bromodomain and WD repeat domain containing 3)
- ATOH1 (atonal bHLH transcription factor 1)
- ZBTB39 (zinc finger and BTB domain containing 39)
- RAB5B (RAB5B, member RAS oncogene family)
- ATG2B (autophagy related 2B)
- GABBR2 (gamma-aminobutyric acid type B receptor subunit 2)
- FMN1 (formin 1)
- B3GNT3 (UDP-GlcNAc:betaGal beta-1,3-N-acetylglucosaminyltransferase 3)
- SESN1 (sestrin 1)

Predicted targets, score 90 to 100 (12):
ANKRD13A ARRB1 CCDC47 CD80 CYRIB ERBB3 LOC608483 OGN PHF8 PRRC2C RBM15 SIRT1

Transcript models since retired from RefSeq, score 80 or more (58):
- XM_014110588
- XM_014121564
- XM_014122619
- XM_003435112
- XM_014122747
- XM_014107034
- XM_014121584
- XM_547403
- XM_005627039
- XM_005622595
- XM_014115714
- XM_014114367
- XM_005633380
- XM_005627035
- XM_005621261
- XM_014118027
- XM_848443
- XM_014109492
- XM_547496
- XM_545371
- XM_005627936
- XM_005640091
- XM_005627037
- XM_014118028
- XM_014109314
- XM_014122749
- XM_014110140
- XM_005627937
- XM_014116190
- XM_005633311
- XM_014109493
- XM_005622532
- XM_014110589
- XM_014116147
- XM_014116189
- XM_005623958
- XM_005638070
- XM_014122746
- XM_003431781
- XM_005627034
- XM_005621122
- XM_014116191
- XM_005620586
- XM_014116192
- XM_005640090
- XM_005617565
- XM_844815
- XM_005622592
- XM_005633310
- XM_005638071
- XM_014115248
- XM_005638069
- XM_005615522
- XM_005633491
- XM_014110587
- XM_545551
- XM_014114137
- XM_014111710

microRNA: cfa-miR-22
